Organism: Homo sapiens
Source: TransmiR v3, literature

Activated microRNAs (1):
- hsa-mir-150: T lymphocytes, ChIP; PMID 35143476

Transcription factor: RFX5 (regulatory factor X5)
